Organism: Homo sapiens
Source: Harmonizome dataset GO Biological Process Annotations 2025
Set type: biological process
Association: gene-biological process associations from curated gene annotations
Measurement: association by literature curation

Genes (19):
- SMC4 (structural maintenance of chromosomes 4)
- RCC2 (regulator of chromosome condensation 2)
- NCAPH (non-SMC condensin I complex subunit H)
- SIRT2 (sirtuin 2)
- KAT5 (lysine acetyltransferase 5)
- AURKB (aurora kinase B)
- SMC5 (structural maintenance of chromosomes 5)
- CDK1 (cyclin dependent kinase 1)
- NCAPD2 (non-SMC condensin I complex subunit D2)
- SMC6 (structural maintenance of chromosomes 6)
- NUMA1 (nuclear mitotic apparatus protein 1)
- RAD18 (RAD18 E3 ubiquitin protein ligase)
- NCAPH2 (non-SMC condensin II complex subunit H2)
- NCAPG (non-SMC condensin I complex subunit G)
- CCNB1 (cyclin B1)
- NCAPD3 (non-SMC condensin II complex subunit D3)
- CDC6 (cell division cycle 6)
- RAB33B (RAB33B, member RAS oncogene family)
- NCAPG2 (non-SMC condensin II complex subunit G2)

Set: positive regulation of chromosome segregation
Any process that activates or increases the frequency, rate or extent of chromosome segregation, the process in which genetic material, in the form of chromosomes, is organized and then physically separated and apportioned to two or more sets. (Gene Ontology, GO_0051984)
Link: http://amigo.geneontology.org/amigo/term/GO:0051984
